Organism: Homo sapiens
Source: miEAA, NPInter mature

microRNAs (14):
hsa-miR-342-3p, hsa-miR-326, hsa-miR-330-3p, hsa-miR-217-5p, hsa-miR-367-3p, hsa-miR-1251-5p, hsa-miR-331-3p, hsa-miR-371a-3p, hsa-miR-377-3p, hsa-miR-103a-2-5p, hsa-miR-25-3p, hsa-miR-338-3p, hsa-miR-92b-3p, hsa-miR-92a-1-5p

microRNA set: MECR
